Organism: Mus musculus
Source: Enrichr library MGI Mammalian Phenotype 2017
Set type: genes associated with a phenotype

Genes (21):
Otx2, Hhex, Ccm2, Pdpk1, Stk11, Edn1, Dlx5, Dkk1, Kcnh2, Rasa1, Itgb1, Aldh1a2, Ttn, Hand2, Dlx6, Disp1, Fgf16, Ncstn, Satb2, Smo, Mthfd1l

Gene list: MP:0006337 abnormal first pharyngeal arch morphology
